Organism: Homo sapiens
Source: miEAA, GO Annotations indirect mature

microRNAs (348):
hsa-miR-4648, hsa-miR-7847-3p, hsa-miR-4664-5p, hsa-miR-2113, hsa-miR-16-5p, hsa-miR-4322, hsa-miR-6780a-5p, hsa-miR-1233-5p, hsa-miR-4656, hsa-miR-650, hsa-miR-6788-5p, hsa-miR-5683, hsa-miR-410-3p, hsa-let-7f-1-3p, hsa-miR-6732-3p, hsa-miR-1185-2-3p, hsa-miR-3152-3p, hsa-miR-19b-3p, hsa-miR-545-5p, hsa-miR-3611, hsa-miR-4728-5p, hsa-miR-92b-3p, hsa-miR-4498, hsa-miR-6731-5p, hsa-miR-4277,
hsa-miR-3154, hsa-miR-548av-3p, hsa-miR-3174, hsa-miR-197-3p, hsa-miR-6832-5p, hsa-miR-4505, hsa-miR-363-3p, hsa-miR-3612, hsa-miR-488-3p, hsa-miR-93-5p, hsa-miR-7106-5p, hsa-miR-24-3p, hsa-miR-101-3p, hsa-miR-671-5p, hsa-miR-615-3p, hsa-miR-376c-3p, hsa-miR-5591-5p, hsa-miR-4690-5p, hsa-miR-548g-3p, hsa-miR-4753-3p, hsa-miR-3689d, hsa-miR-6079, hsa-miR-4780, hsa-miR-149-3p, hsa-miR-15b-3p,
hsa-miR-1290, hsa-miR-342-3p, hsa-miR-7158-3p, hsa-miR-5698, hsa-miR-7155-5p, hsa-miR-27b-3p, hsa-miR-6870-5p, hsa-miR-7114-5p, hsa-miR-1910-3p, hsa-miR-370-3p, hsa-miR-1270, hsa-miR-664b-3p, hsa-miR-485-5p, hsa-miR-1245b-3p, hsa-miR-545-3p, hsa-miR-4441, hsa-miR-30c-2-3p, hsa-miR-6812-5p, hsa-miR-3659, hsa-miR-5000-3p, hsa-miR-6514-3p, hsa-miR-335-5p, hsa-miR-3123, hsa-miR-4743-5p, hsa-miR-423-3p,
hsa-miR-4755-3p, hsa-miR-6730-5p, hsa-miR-4640-5p, hsa-miR-4663, hsa-miR-30d-3p, hsa-let-7f-2-3p, hsa-miR-2117, hsa-miR-6505-3p, hsa-miR-3190-3p, hsa-miR-1224-3p, hsa-miR-622, hsa-miR-6499-3p, hsa-miR-3620-5p, hsa-miR-2681-5p, hsa-miR-375-3p, hsa-miR-8077, hsa-miR-2467-3p, hsa-miR-6878-5p, hsa-miR-6884-5p, hsa-miR-584-3p, hsa-miR-6833-5p, hsa-miR-6866-3p, hsa-miR-577, hsa-miR-4723-5p, hsa-miR-6754-5p,
hsa-miR-578, hsa-miR-21-5p, hsa-miR-106b-5p, hsa-miR-4291, hsa-miR-766-5p, hsa-miR-4516, hsa-miR-584-5p, hsa-miR-377-3p, hsa-miR-30b-3p, hsa-miR-1260b, hsa-miR-30a-3p, hsa-miR-144-3p, hsa-miR-6829-5p, hsa-miR-18a-5p, hsa-miR-193b-3p, hsa-miR-6086, hsa-miR-767-5p, hsa-miR-765, hsa-miR-6894-5p, hsa-let-7c-3p, hsa-miR-6811-3p, hsa-miR-6819-5p, hsa-miR-3945, hsa-miR-4270, hsa-miR-4731-5p,
hsa-miR-377-5p, hsa-miR-4651, hsa-miR-3678-3p, hsa-miR-5787, hsa-miR-18b-5p, hsa-miR-6726-5p, hsa-miR-655-5p, hsa-miR-519d-3p, hsa-miR-3675-3p, hsa-miR-1587, hsa-miR-1827, hsa-miR-215-5p, hsa-miR-195-5p, hsa-miR-6828-5p, hsa-miR-214-3p, hsa-miR-6799-5p, hsa-miR-4492, hsa-miR-23b-3p, hsa-miR-5703, hsa-miR-6516-5p, hsa-miR-888-3p, hsa-miR-590-3p, hsa-miR-3924, hsa-miR-4741, hsa-miR-6796-5p,
hsa-miR-508-5p, hsa-miR-548aq-3p, hsa-miR-324-5p, hsa-miR-4325, hsa-miR-4536-3p, hsa-miR-4728-3p, hsa-miR-363-5p, hsa-miR-1207-5p, hsa-miR-493-3p, hsa-miR-6771-3p, hsa-miR-6794-5p, hsa-miR-411-5p, hsa-miR-329-5p, hsa-miR-6089, hsa-miR-3689a-3p, hsa-miR-4282, hsa-miR-19a-3p, hsa-miR-4735-3p, hsa-miR-1279, hsa-miR-25-3p, hsa-miR-5681a, hsa-miR-4726-5p, hsa-miR-4296, hsa-miR-155-5p, hsa-miR-3163,
hsa-miR-5689, hsa-miR-4632-5p, hsa-miR-320e, hsa-miR-92a-3p, hsa-miR-4436a, hsa-miR-367-3p, hsa-miR-6770-5p, hsa-miR-5001-5p, hsa-miR-149-5p, hsa-miR-137-3p, hsa-miR-6759-5p, hsa-miR-6883-5p, hsa-miR-4284, hsa-miR-1301-3p, hsa-miR-642b-3p, hsa-miR-31-3p, hsa-miR-6780b-3p, hsa-miR-298, hsa-miR-32-5p, hsa-miR-190a-3p, hsa-miR-8485, hsa-miR-5010-3p, hsa-miR-6778-5p, hsa-miR-6747-5p, hsa-miR-98-3p,
hsa-miR-30c-5p, hsa-miR-127-5p, hsa-miR-448, hsa-miR-4300, hsa-miR-432-5p, hsa-miR-6730-3p, hsa-miR-17-5p, hsa-miR-6889-5p, hsa-miR-4675, hsa-miR-3689b-3p, hsa-miR-597-3p, hsa-miR-548ae-3p, hsa-miR-4653-5p, hsa-miR-6880-5p, hsa-miR-1180-3p, hsa-miR-6077, hsa-miR-192-5p, hsa-miR-6809-3p, hsa-miR-3192-5p, hsa-let-7b-3p, hsa-miR-198, hsa-miR-6851-5p, hsa-miR-4436b-3p, hsa-miR-942-3p, hsa-miR-665,
hsa-miR-4265, hsa-miR-16-1-3p, hsa-miR-30c-1-3p, hsa-miR-3689c, hsa-miR-4318, hsa-miR-3942-3p, hsa-miR-20a-5p, hsa-miR-379-3p, hsa-miR-7843-5p, hsa-miR-6716-5p, hsa-miR-6721-5p, hsa-miR-623, hsa-miR-548at-5p, hsa-miR-7-5p, hsa-miR-6737-5p, hsa-miR-455-3p, hsa-miR-1283, hsa-miR-7111-5p, hsa-miR-539-5p, hsa-miR-203b-3p, hsa-miR-4779, hsa-miR-4495, hsa-miR-3668, hsa-miR-6735-5p, hsa-miR-3921,
hsa-miR-8085, hsa-miR-517c-3p, hsa-miR-6779-5p, hsa-miR-551b-5p, hsa-miR-4684-5p, hsa-miR-4434, hsa-miR-4775, hsa-miR-5100, hsa-miR-3149, hsa-miR-218-2-3p, hsa-miR-608, hsa-miR-5692a, hsa-miR-6847-3p, hsa-miR-4769-5p, hsa-miR-6879-5p, hsa-miR-4785, hsa-miR-6511a-5p, hsa-miR-1976, hsa-miR-548c-3p, hsa-miR-3662, hsa-miR-7159-3p, hsa-miR-1-3p, hsa-miR-6821-3p, hsa-miR-758-5p, hsa-miR-7703,
hsa-miR-6508-3p, hsa-miR-151a-5p, hsa-miR-5094, hsa-miR-3613-3p, hsa-miR-6835-3p, hsa-miR-7850-5p, hsa-miR-122-5p, hsa-miR-6515-3p, hsa-miR-4649-3p, hsa-miR-369-3p, hsa-miR-4531, hsa-miR-128-3p, hsa-miR-501-5p, hsa-miR-620, hsa-miR-5007-3p, hsa-miR-3918, hsa-miR-877-3p, hsa-miR-1260a, hsa-miR-4324, hsa-miR-188-5p, hsa-miR-642a-3p, hsa-miR-4537, hsa-miR-4257, hsa-miR-378a-3p, hsa-miR-4763-3p,
hsa-miR-603, hsa-miR-1200, hsa-miR-495-5p, hsa-miR-26a-5p, hsa-miR-561-3p, hsa-miR-4534, hsa-miR-7162-3p, hsa-miR-4654, hsa-miR-214-5p, hsa-miR-34a-3p, hsa-miR-579-3p, hsa-miR-1273h-5p, hsa-miR-7154-3p, hsa-miR-5700, hsa-miR-382-5p, hsa-miR-1247-3p, hsa-miR-342-5p, hsa-miR-544b, hsa-miR-6745, hsa-miR-194-3p, hsa-miR-4761-3p, hsa-miR-4716-3p, hsa-miR-6761-5p, hsa-miR-186-5p, hsa-miR-548x-3p,
hsa-miR-5008-5p, hsa-miR-6785-5p, hsa-miR-4789-5p, hsa-miR-3127-5p, hsa-let-7a-3p, hsa-miR-7160-5p, hsa-miR-500a-3p, hsa-miR-1185-1-3p, hsa-miR-762, hsa-miR-6777-5p, hsa-miR-517a-3p, hsa-miR-4786-3p, hsa-miR-517b-3p, hsa-miR-3171, hsa-miR-920, hsa-miR-153-3p, hsa-miR-30e-3p, hsa-miR-219a-1-3p, hsa-miR-3133, hsa-miR-548aj-3p, hsa-miR-20b-5p, hsa-miR-4735-5p, hsa-miR-5011-5p

microRNA set: maintenance of protein location in nucleus (GO:0051457)
